stomach (part 1 of 7)
Mus musculus, Alliance of Genome Resources curated wild-type expression

Identifier: EMAPA:17021
Parent terms: part of gut; part of foregut
Child terms with annotated genes: stomach mesenchyme (111); stomach epithelium (249); stomach mesentery (498); stomach vascular element (3); stomach glandular region (60); stomach proventricular region (76); stomach pyloric region (464); stomach fundus (463); stomach lumen (7); body of stomach (6); stomach cardiac region (8); stomach region (599); stomach wall (114); stomach muscularis externa (14); limiting ridge of stomach (1)
Aspect: anatomical structure
Further genes annotated only to more specific terms: 475

Genes expressed here (3738):
- Pmch: (TS28, knock-in reporter) PMID:24194600
- Trim2: (TS23, RNA in situ) PMID:21267068
- Trpm7: (TS28, knock-in reporter) PMID:24194600
- Foxf2: (TS23, RNA in situ) PMID:21267068; (TS22, RNA in situ) PMID:14681479
- Ssc5d: (TS28, RT-PCR) PMID:21217009; (TS28, immunohistochemistry) PMID:21217009
- Snx15: (TS28, knock-in reporter) PMID:24194600
- H3f3a: (TS28, RT-PCR) PMID:26159997
- S100a6: (TS28, knock-in reporter) PMID:24194600
- Gkn1 (gastrokine 1): (TS28, knock-in reporter) PMID:24194600
- Slc22a17: (TS22, RNA in situ) PMID:14681479
- Pbx2: (TS28, RT-PCR) PMID:11335119
- Map3k14: (TS22, RNA in situ) PMID:14681479
- Vps9d1: (TS28, knock-in reporter) PMID:24194600
- Rnf13: (TS28, knock-in reporter) PMID:24194600
- Slc9d1 (solute carrier family 9 member D1): (TS28, knock-in reporter) PMID:24194600
- Nipsnap1: (TS23, RNA in situ) PMID:21267068
- Hoxc8: (TS23, RT-PCR) PMID:16971476; (TS21, RT-PCR) PMID:16971476; 2 more
- Phox2b: (TS22, RNA in situ) PMID:14681479; (TS21, RNA in situ) PMID:37551791
- Cdca7: (TS22, RNA in situ) PMID:14681479
- Rhobtb1 (Rho-related BTB domain containing 1): (TS28, northern) PMID:12426103
- Appl2 (adaptor protein, phosphotyrosine interaction, PH domain and leucine zipper containing 2): (TS23, RNA in situ) PMID:21267068; (TS28, western) PMID:20665729
- Rasa1: (TS28, knock-in reporter) PMID:24194600
- Negr1: (TS22, RNA in situ) PMID:14681479; (TS28, knock-in reporter) PMID:24194600
- Ackr5: (TS28, knock-in reporter) PMID:24194600
- Gal (galanin and GMAP prepropeptide): (TS28, knock-in reporter) PMID:24194600
- Cth: (TS28, western) PMID:15038791; (TS22, RNA in situ) PMID:14681479; 1 more
- Pcdh18: (TS28, knock-in reporter) PMID:24194600
- Iqgap2: (TS23, RNA in situ) PMID:21267068; (TS28, northern) PMID:15457341
- Adgrg1: (TS23, RNA in situ) PMID:21267068
- Guk1: (TS22, RNA in situ) PMID:14681479
- Gapdh: (TS22, RNA in situ) PMID:14681479; (TS22, RNA in situ) PMID:17626619
- Clps: (TS28, knock-in reporter) PMID:24194600
- Gsc2: (TS28, RT-PCR) PMID:9598346
- Kcnc2: (TS28, knock-in reporter) PMID:24194600
- Ptk7: (TS28, northern) PMID:15019986; (TS28, knock-in reporter) PMID:24194600
- Ephb6: (TS22, RNA in situ) PMID:14681479
- Siah1b: (TS22, RNA in situ) PMID:14681479
- Cyb5d2: (TS28, knock-in reporter) PMID:24194600; (TS28, RT-PCR) PMID:19968755
- H4c2: (TS28, RT-PCR) PMID:21605641; (TS27, RT-PCR) PMID:21605641
- Acadl: (TS23, RNA in situ) PMID:21267068; (TS22, RNA in situ) PMID:14681479
- Smoc2: (TS28, knock-in reporter) PMID:24194600; (TS20, RNA in situ) PMID:17989364
- Id4: (TS22, RNA in situ) PMID:8922523; (TS19, RNA in situ) PMID:8922523
- Bzw2: (TS28, knock-in reporter) PMID:24194600
- Slc35h1: (TS22, RNA in situ) PMID:14681479; (TS28, knock-in reporter) PMID:24194600
- Rars1 (arginyl-tRNA synthetase 1): (TS22, RNA in situ) PMID:14681479
- Eif2ak4: (TS26, RT-PCR) PMID:32324833
- Yy2: (TS28, western) PMID:27791185; (TS28, RT-PCR) PMID:27791185
- Jag2 (jagged 2): (TS24, RNA in situ) PMID:9486542; (TS28, knock-in reporter) PMID:24194600
- Mir204: (TS23, RNA in situ) PMID:21267068
- Cisd1: (TS28, RT-PCR) PMID:17376863
- Abcg1 (ATP binding cassette subfamily G member 1): (TS28, RT-PCR) PMID:12466854
- Scg2: (TS28, knock-in reporter) PMID:24194600
- Tpm1 (tropomyosin 1, alpha): (TS23, RNA in situ) PMID:21267068
- Syt11: (TS22, RNA in situ) PMID:14681479
- Pard3: (TS28, western) PMID:10934475; (TS28, knock-in reporter) PMID:24194600
- Fst (follistatin): (TS23, RNA in situ) PMID:21267068
- Tprg1: (TS28, RT-PCR) PMID:18256694
- Npc1: (TS28, knock-in reporter) PMID:24194600
- Hap1: (TS22, RNA in situ) PMID:14681479; (TS23, RNA in situ) PMID:21267068
- Klf5: (TS28, northern) PMID:9973612; (TS23, RNA in situ) PMID:21267068
- Dmac2l (distal membrane arm assembly component 2 like): (TS28, knock-in reporter) PMID:24194600
- Timcc: (TS23, RNA in situ) PMID:21267068
- Urb1: (TS28, RT-PCR) PMID:12466854
- Dazap1: (TS22, RNA in situ) PMID:14681479
- Cyb5r1 (cytochrome b5 reductase 1): (TS22, RNA in situ) PMID:14681479
- Ehmt1: (TS22, RNA in situ) PMID:14681479
- Nub1: (TS28, knock-in reporter) PMID:24194600
- Ddx5: (TS22, RNA in situ) PMID:14681479
- Rdh7: (TS28, RT-PCR) PMID:10876094
- Clec1a: (TS23, RNA in situ) PMID:21267068
- Sall1: (TS28, RNase protection) PMID:11231076
- Dst: (TS28, knock-in reporter) PMID:24194600; (TS23, RNA in situ) PMID:21267068
- C8b (complement component 8, beta polypeptide): (TS28, knock-in reporter) PMID:24194600
- Cask: (TS22, RNA in situ) PMID:14681479
- Hinfp: (TS27, RT-PCR) PMID:21605641; (TS28, RT-PCR) PMID:21605641
- Emilin2: (TS28, RT-PCR) PMID:14996434
- Nutf2 (nuclear transport factor 2): (TS28, knock-in reporter) PMID:24194600
- Trappc10: (TS22, RNA in situ) PMID:14681479; (TS28, RT-PCR) PMID:12466854
- Sox5: (TS22, RNA in situ) PMID:14681479
- Polr2j: (TS22, RNA in situ) PMID:14681479
- Myh11: (TS27, knock-in reporter) PMID:33356387; (TS26, RT-PCR) PMID:29932067; 7 more
- Sgta: (TS28, knock-in reporter) PMID:24194600
- Apoe: (TS22, RNA in situ) PMID:14681479
- Slc9a1: (TS23, RNA in situ) PMID:21267068
- Pcgf1: (TS28, knock-in reporter) PMID:24194600
- Elmo3: (TS23, RNA in situ) PMID:21267068
- Anxa11: (TS22, RNA in situ) PMID:14681479
- Hk2: (TS22, RNA in situ) PMID:17626619; (TS22, RNA in situ) PMID:14681479
- Pigv: (TS22, RNA in situ) PMID:14681479
- Ghitm: (TS22, RNA in situ) PMID:14681479; (TS28, northern) PMID:16412389
- Cep164: (TS28, knock-in reporter) PMID:24194600
- Sox4: (TS22, RNA in situ) PMID:14681479
- Extl3: (TS28, northern) PMID:14618397; (TS22, RNA in situ) PMID:14681479
- Zfp664: (TS23, RNA in situ) PMID:21267068
- Ca15: (TS22, RNA in situ) PMID:14681479
- Angptl3: (TS28, knock-in reporter) PMID:24194600
- Cnot6l: (TS28, western) PMID:21741365
- Elavl2: (TS23, RNA in situ) PMID:21267068
- Dcx: (TS23, RNA in situ) PMID:21267068
- Ethe1: (TS28, knock-in reporter) PMID:24194600
- Hagh: (TS22, RNA in situ) PMID:14681479
- Mocs2: (TS28, RT-PCR) PMID:27138983; (TS28, western) PMID:27138983
- Pld3: (TS22, RNA in situ) PMID:14681479
- Cdr1os: (TS28, RT-PCR) PMID:29887379
- Spata6: (TS28, knock-in reporter) PMID:24194600; (TS28, RT-PCR) PMID:12652657
- Gpr137b: (TS28, knock-in reporter) PMID:24194600
- Acsl1: (TS23, RNA in situ) PMID:21267068; (TS22, RNA in situ) PMID:14681479
- Sdsl: (TS28, RT-PCR) PMID:15757516
- Myoz3: (TS28, RT-PCR) PMID:28077597
- Plxnb2: (TS22, RNA in situ) PMID:14681479
- Leprotl1: (TS28, knock-in reporter) PMID:24194600
- H4c17: (TS27, RT-PCR) PMID:21605641; (TS28, RT-PCR) PMID:21605641
- Tpcn1: (TS28, knock-in reporter) PMID:24194600
- Cyp4a14: (TS25, RT-PCR) PMID:22154759; (TS27, RT-PCR) PMID:22154759; 1 more
- Bcl11a: (TS28, RT-PCR) PMID:10757802
- Sema6a: (TS28, knock-in reporter) PMID:24194600
- Rimoc1: (TS28, knock-in reporter) PMID:24194600
- Ahnak: (TS28, knock-in reporter) PMID:24194600
- Myo5c: (TS23, RNA in situ) PMID:21267068
- Gpx8: (TS22, RNA in situ) PMID:14681479
- Notch4: (TS28, RT-PCR) PMID:28077597
- Vsig1: (TS24, northern) PMID:21991385; (TS27, northern) PMID:21991385; 6 more
- Coro1a: (TS28, knock-in reporter) PMID:24194600
- Wnt2b: (TS20, RNA in situ) PMID:11507767; (TS28, knock-in reporter) PMID:24194600
- Dnm2: (TS22, RNA in situ) PMID:23092955; (TS24, RNA in situ) PMID:23092955
- Umodl1: (TS28, RT-PCR) PMID:12466854
- Nrsn1: (TS28, knock-in reporter) PMID:24194600
- Nptn (neuroplastin): (TS28, knock-in reporter) PMID:24194600
- Foxp1: (TS28, knock-in reporter) PMID:24194600
- Ddah2 (DDAH family member 2, ADMA independent): (TS22, RNA in situ) PMID:14681479
- Cdkn1c: (TS22, RNA in situ) PMID:14681479
- Ins2: (TS25, RT-PCR) PMID:12702762
- Crls1: (TS22, RNA in situ) PMID:14681479
- Gas5: (TS22, RNA in situ) PMID:14681479
- Ret: (TS28, RT-PCR) PMID:12759189; (TS19, RNA in situ) PMID:12574515; 6 more
- Dtd1 (D-tyrosyl-tRNA deacylase 1): (TS22, RNA in situ) PMID:14681479
- Pfdn6 (prefoldin subunit 6): (TS28, knock-in reporter) PMID:24194600
- Pde5a: (TS22, RNA in situ) PMID:14681479
- Nsd3: (TS28, knock-in reporter) PMID:24194600
- Lap3: (TS22, RNA in situ) PMID:14681479
- Atf3: (TS28, knock-in reporter) PMID:24194600
- Parp16: (TS28, knock-in reporter) PMID:24194600
- Sort1: (TS28, knock-in reporter) PMID:24194600
- Farsa: (TS22, RNA in situ) PMID:14681479
- Paqr7: (TS28, knock-in reporter) PMID:24194600
- Aff3: (TS22, RNA in situ) PMID:14681479
- Cdca5: (TS28, knock-in reporter) PMID:24194600
- Fam184b: (TS23, RNA in situ) PMID:21267068
- Cyld: (TS23, RNA in situ) PMID:21267068
- Igsf9: (TS23, RNA in situ) PMID:21267068
- Grb7: (TS23, RNA in situ) PMID:21267068
- Col6a2: (TS28, RT-PCR) PMID:12466854; (TS28, knock-in reporter) PMID:24194600
- Uts2 (urotensin 2): (TS28, knock-in reporter) PMID:24194600
- Rab34: (TS28, knock-in reporter) PMID:24194600
- Myom1: (TS22, RNA in situ) PMID:14681479
- Tgfb1i1: (TS22, RNA in situ) PMID:11437454
- Gbp2: (TS28, knock-in reporter) PMID:24194600
- Kif15: (TS22, RNA in situ) PMID:14681479
- Foxo3: (TS22, RNA in situ) PMID:14681479; (TS28, RT-PCR) PMID:28077597; 2 more
- Dchs1: (TS28, RT-PCR) PMID:16059920
- Izumo1r: (TS28, RT-PCR) PMID:11111049; (TS28, knock-in reporter) PMID:24194600
- Ddx1: (TS28, knock-in reporter) PMID:24194600
- Slc38a1: (TS23, RNA in situ) PMID:21267068
- Haus6: (TS22, RNA in situ) PMID:14681479
- Mettl28: (TS28, knock-in reporter) PMID:24194600
- Zfp14 (zinc finger protein 14): (TS28, knock-in reporter) PMID:24194600
- Mir344b: (TS28, RT-PCR) PMID:27034842
- Gas6: (TS28, knock-in reporter) PMID:24194600; (TS23, RNA in situ) PMID:21267068
- Trp53bp2: (TS22, RNA in situ) PMID:14681479
- Smarca4: (TS22, RNA in situ) PMID:14681479; (TS23, RNA in situ) PMID:21267068
- Itgae: (TS28, knock-in reporter) PMID:24194600
- Lynx1: (TS22, RNA in situ) PMID:14681479
- Cdc73: (TS28, immunohistochemistry) PMID:18212049; (TS28, RT-PCR) PMID:18212049; 1 more
- Kcne1: (TS28, RT-PCR) PMID:12466854
- Zfp148: (TS28, knock-in reporter) PMID:24194600
- Nusap1 (nucleolar and spindle associated protein 1): (TS28, RT-PCR) PMID:20807801; (TS21, immunohistochemistry) PMID:20807801; 1 more
- Nop14: (TS23, RNA in situ) PMID:21267068
- Ldlrad3: (TS23, RNA in situ) PMID:21267068
- Papola: (TS22, RNA in situ) PMID:14681479
- Scn3b: (TS23, RNA in situ) PMID:21267068
- Lum: (TS28, knock-in reporter) PMID:24194600; (TS23, RNA in situ) PMID:21267068
- Ldb3: (TS22, RNA in situ) PMID:14681479
- Gkn2: (TS28, knock-in reporter) PMID:24194600
- Svil: (TS23, RNA in situ) PMID:21267068
- Ydjc: (TS28, knock-in reporter) PMID:24194600
- mt-Co3: (TS22, RNA in situ) PMID:14681479
- Map2k2 (mitogen-activated protein kinase kinase 2): (TS22, RNA in situ) PMID:14681479
- Fabp4: (TS23, RNA in situ) PMID:21267068
- Npr3: (TS28, knock-in reporter) PMID:24194600
- Camk1: (TS28, knock-in reporter) PMID:24194600
- Tle3: (TS22, RNA in situ) PMID:14681479
- Tmem114: (TS28, RT-PCR) PMID:21276448
- Syt5: (TS22, RNA in situ) PMID:14681479
- Parg: (TS28, knock-in reporter) PMID:24194600
- Clpx: (TS28, knock-in reporter) PMID:24194600
- Wnt10a: (TS28, northern) PMID:8875992
- Gsto2 (glutathione S-transferase omega 2): (TS22, RNA in situ) PMID:14681479
- Rxrg: (TS22, RNA in situ) PMID:14681479
- Crb1: (TS28, RT-PCR) PMID:14684155
- H3f3b: (TS28, knock-in reporter) PMID:24194600; (TS28, RT-PCR) PMID:26159997
- Cd248: (TS28, knock-in reporter) PMID:24194600; (TS28, RT-PCR) PMID:11489895
- Prkag2: (TS22, RNA in situ) PMID:14681479
- Cnot3: (TS28, western) PMID:21741365
- Gnb3: (TS28, RT-PCR) PMID:24367558
- Syne2: (TS22, RNA in situ) PMID:14681479
- Hspb1: (TS28, knock-in reporter) PMID:24194600
- Cxcr4: (TS17, RNA in situ) PMID:10479460; (TS28, northern) PMID:8962122; 1 more
- Eda2r (ectodysplasin A2 receptor): (TS28, RT-PCR) PMID:14749376
- Spata2: (TS28, knock-in reporter) PMID:24194600
- Prkci: (TS23, RNA in situ) PMID:21267068; (TS20, RNA in situ) PMID:16931174
- Tagln2: (TS28, northern) PMID:12049783
- Jarid2: (TS22, RNA in situ) PMID:14681479
- Il33: (TS28, knock-in reporter) PMID:24194600
- L1cam: (TS22, RNA in situ) PMID:14681479; (TS23, RNA in situ) PMID:21267068
- Alk (anaplastic lymphoma kinase): (TS20, RNA in situ) PMID:16458083; (TS21, RNA in situ) PMID:16458083; 3 more
- Fam13b: (TS28, knock-in reporter) PMID:24194600
- Akr1c12: (TS23, RNA in situ) PMID:21267068
- Chodl: (TS28, RT-PCR) PMID:12466854; (TS22, RNA in situ) PMID:14681479
- Syt6: (TS22, RNA in situ) PMID:17953485; (TS22, RNA in situ) PMID:14681479
- Ppp1r16b: (TS23, RNA in situ) PMID:21267068
- Trit1: (TS28, knock-in reporter) PMID:24194600; (TS22, RNA in situ) PMID:14681479
- Ptms: (TS28, knock-in reporter) PMID:24194600
- Gsdme: (TS28, northern) PMID:8649829
- Higd2a: (TS28, knock-in reporter) PMID:24194600
- Ipp: (TS28, knock-in reporter) PMID:24194600
- Usp3: (TS28, knock-in reporter) PMID:24194600
- Krt42: (TS28, northern) PMID:12787504
- Emilin1: (TS24, RNA in situ) PMID:12475644; (TS28, RT-PCR) PMID:14996434; 1 more
- Betalinc1: (TS23, RT-PCR) PMID:26944677
- Gad2: (TS22, RNA in situ) PMID:14681479; (TS22, RNA in situ) PMID:17953485; 1 more
- Notch2: (TS21, RNA in situ) PMID:15882997
- Il15: (TS28, knock-in reporter) PMID:24194600
- Phyh: (TS22, RNA in situ) PMID:14681479; (TS23, RNA in situ) PMID:21267068
- Wdr12: (TS28, knock-in reporter) PMID:24194600
- Jam2: (TS28, knock-in reporter) PMID:24194600; (TS28, RT-PCR) PMID:12466854
- Kifc5b: (TS22, RNA in situ) PMID:14681479
- Thbd: (TS23, immunohistochemistry) PMID:28306049; (TS24, immunohistochemistry) PMID:28306049; 5 more
- Cul5: (TS28, knock-in reporter) PMID:24194600
- Plxnb1: (TS22, RNA in situ) PMID:14681479
- Ifnar2: (TS27, northern) PMID:11154225; (TS28, northern) PMID:11154225; 1 more
- Rtn4ip1: (TS28, knock-in reporter) PMID:24194600
- Ckap4: (TS28, knock-in reporter) PMID:24194600
- Pitx2: (TS22, RNA in situ) PMID:14681479; (TS21, RNA in situ) PMID:10021341; 9 more
- Epha4: (TS22, RNA in situ) PMID:14681479
- Rrp8 (ribosomal RNA processing 8): (TS28, knock-in reporter) PMID:24194600
- B3galnt1: (TS28, RT-PCR); (TS22, RNA in situ) PMID:14681479
- Sox4os: (TS28, RT-PCR) PMID:26802803
- Fmnl1: (TS28, RT-PCR) PMID:26272686
- Atp6v0a4: (TS28, knock-in reporter) PMID:24194600; (TS22, RNA in situ) PMID:14681479
- Lrpap1: (TS23, RNA in situ) PMID:21267068
- Gabbr1: (TS23, RNA in situ) PMID:21267068; (TS28, RT-PCR)
- Kntc1: (TS28, knock-in reporter) PMID:24194600
- Odc1: (TS28, knock-in reporter) PMID:24194600; (TS22, RNA in situ) PMID:14681479
- Nsg1: (TS23, RNA in situ) PMID:21267068
- Setmar: (TS22, RNA in situ) PMID:14681479
- Tnks2: (TS28, knock-in reporter) PMID:24194600
- Ppp1r9b: (TS28, knock-in reporter) PMID:24194600
- St14: (TS28, RT-PCR) PMID:20152175; (TS23, RNA in situ) PMID:21267068
- Tgfb1: (TS25, immunohistochemistry) PMID:1955457
- Wdr19: (TS28, northern) PMID:12906858
- Pttg1ip: (TS22, RNA in situ) PMID:14681479; (TS28, RT-PCR) PMID:12466854
- Rab23: (TS28, knock-in reporter) PMID:24194600
- Abcg2 (ATP binding cassette subfamily G member 2 (Junior blood group)): (TS28, knock-in reporter) PMID:24194600
- Entpd3: (TS22, RNA in situ) PMID:14681479; (TS23, RNA in situ) PMID:21267068
- Adcy7: (TS28, RT-PCR)
- Naa20: (TS28, western) PMID:22101279
- Ppp1r26: (TS28, knock-in reporter) PMID:24194600
- Camk2b (calcium/calmodulin-dependent protein kinase II, beta): (TS23, RNA in situ) PMID:21267068
- Foxa3: (TS23, RNA in situ) PMID:8187630; (TS17, RNA in situ) PMID:8187630; 6 more
- Eci2: (TS28, knock-in reporter) PMID:24194600
- Cldnd1: (TS28, RT-PCR) PMID:21276448
- Bmi1: (TS22, RNA in situ) PMID:14681479; (TS23, RNA in situ) PMID:21267068; 1 more
- Diaph3: (TS28, RT-PCR) PMID:26272686
- Mir214: (TS28, RT-PCR) PMID:20534588
- Wars2 (tryptophanyl tRNA synthetase 2 (mitochondrial)): (TS22, RNA in situ) PMID:14681479
- Adcy8: (TS22, RNA in situ) PMID:14681479; (TS22, RNA in situ) PMID:16615126; 1 more
- Chat: (TS22, RNA in situ) PMID:14681479
- Pgap2: (TS24, knock-in reporter) PMID:31232685
- Gstm5: (TS22, RNA in situ) PMID:14681479
- Aprt (adenine phosphoribosyl transferase): (TS22, RNA in situ) PMID:14681479
- Qtrt1: (TS22, RNA in situ) PMID:14681479
- Nmu (neuromedin U): (TS28, knock-in reporter) PMID:24194600
- Efna1: (TS22, RNA in situ) PMID:14681479
- Ncoa7: (TS28, knock-in reporter) PMID:24194600
- Sart1: (TS28, knock-in reporter) PMID:24194600
- Rnf43: (TS23, RNA in situ) PMID:21267068
- Tgfbr1: (TS28, RT-PCR); (TS22, RNA in situ) PMID:14681479
- Prodh2: (TS22, RNA in situ) PMID:14681479
- Cflar: (TS23, RNA in situ) PMID:21267068
- Cxxc4: (TS23, RNA in situ) PMID:21267068
- Igf1: (TS22, RNA in situ) PMID:14681479
- Pdxk: (TS28, RT-PCR) PMID:12466854
- Atp6v1d: (TS22, RNA in situ) PMID:14681479
- Sprr2a3: (TS23, RNA in situ) PMID:21267068
- Esrra: (TS21, RNA in situ) PMID:9256346; (TS28, RT-PCR); 1 more
- Fnta: (TS28, knock-in reporter) PMID:24194600
- Cdcp1: (TS23, RNA in situ) PMID:21267068
- Muc5ac: (TS28, RT-PCR) PMID:19110483; (TS26, immunohistochemistry) PMID:26932670
- Tspear: (TS28, RT-PCR) PMID:12466854
- Ccdc141: (TS28, knock-in reporter) PMID:24194600
- Hunk: (TS28, RT-PCR) PMID:12466854
- Gsto1: (TS22, RNA in situ) PMID:14681479; (TS23, RNA in situ) PMID:21267068
- Tns4: (TS23, RNA in situ) PMID:21267068
- Mest: (TS20, northern) PMID:8884280
- Map2k6: (TS22, RNA in situ) PMID:14681479
- Ppard: (TS22, RT-PCR) PMID:22154759; (TS27, RT-PCR) PMID:22154759; 4 more
- Dhx30: (TS28, knock-in reporter) PMID:24194600
- C1ql2: (TS28, RT-PCR) PMID:20525073
- Cyp2d10: (TS23, RNA in situ) PMID:21267068; (TS22, RNA in situ) PMID:14681479
- Snhg8 (small nucleolar RNA host gene 8): (TS22, RNA in situ) PMID:14681479
- Idi1: (TS22, RNA in situ) PMID:14681479
- Acadm: (TS22, RNA in situ) PMID:14681479; (TS28, knock-in reporter) PMID:24194600
- Mcu: (TS28, knock-in reporter) PMID:24194600
- Rasa3 (RAS p21 protein activator 3): (TS28, knock-in reporter) PMID:24194600
- Cldn18: (TS28, knock-in reporter) PMID:24194600; (TS23, RT-PCR) PMID:22275141; 3 more
- Fastk: (TS28, knock-in reporter) PMID:24194600
- Rcan3: (TS28, RT-PCR) PMID:28077597
- Rab4a: (TS28, knock-in reporter) PMID:24194600
- Dync1i2: (TS28, northern) PMID:10049579
- Skil: (TS28, RT-PCR) PMID:22767605
- Crhr2: (TS28, RT-PCR) PMID:15514029
- Pcsk6 (proprotein convertase subtilisin/kexin type 6): (TS28, RT-PCR) PMID:18664504; (TS23, RNA in situ) PMID:21267068
- Slc43a3: (TS28, knock-in reporter) PMID:24194600
- Rere: (TS23, RNA in situ) PMID:21267068
- Six2: (TS24, RNA in situ) PMID:7720577
- Slc24a3: (TS23, RNA in situ) PMID:21267068
- Dnhd1: (TS28, knock-in reporter) PMID:24194600
- Dusp16: (TS22, RNA in situ) PMID:14681479
- Cbx5: (TS22, RNA in situ) PMID:14681479
- Pds5b: (TS22, RNA in situ) PMID:14681479; (TS28, RT-PCR) PMID:17652350
- Folr1: (TS28, knock-in reporter) PMID:24194600
- Cul4a: (TS28, knock-in reporter) PMID:24194600
- Nxpe2: (TS23, RNA in situ) PMID:21267068
- Ascl1: (TS22, RNA in situ) PMID:14681479
- Arl6ip1: (TS28, knock-in reporter) PMID:24194600
- Sox18: (TS28, knock-in reporter) PMID:24194600
- Klk14: (TS28, knock-in reporter) PMID:24194600
- Calm1: (TS22, RNA in situ) PMID:14681479
- Arhgap12: (TS23, RNA in situ) PMID:21267068
- Cer1: (TS28, RT-PCR); (TS22, RNA in situ) PMID:17953485; 1 more
- Gimap8: (TS28, knock-in reporter) PMID:24194600
- Lsp1: (TS24, RNA in situ) PMID:7706408; (TS23, RNA in situ) PMID:21267068; 2 more
- Nedd4l: (TS23, RNA in situ) PMID:21267068
- Atf6b: (TS28, knock-in reporter) PMID:24194600; (TS22, RNA in situ) PMID:14681479
- AI837181: (TS28, knock-in reporter) PMID:24194600
- Prkcz: (TS22, RNA in situ) PMID:14681479; (TS20, RNA in situ) PMID:16931174
- Rrm2: (TS22, RNA in situ) PMID:14681479
- Mir143: (TS23, RNA in situ) PMID:21267068
- Tnfrsf23: (TS28, northern) PMID:12102730
- Htr4: (TS28, RT-PCR)
- Memo1: (TS22, RNA in situ) PMID:14681479
- Rnf32: (TS23, RNA in situ) PMID:21267068
- Slc8a1: (TS22, RNA in situ) PMID:14681479
- Ubxn7: (TS28, knock-in reporter) PMID:24194600
- Rpe: (TS22, RNA in situ) PMID:14681479
- Cldn12: (TS23, RT-PCR) PMID:22275141; (TS28, knock-in reporter) PMID:24194600
- Me3: (TS22, RNA in situ) PMID:14681479
- Cldn1: (TS23, RT-PCR) PMID:22275141
- Suclg1: (TS22, RNA in situ) PMID:17626619; (TS22, RNA in situ) PMID:14681479
- Zfyve21: (TS28, knock-in reporter) PMID:24194600
- Col8a1: (TS28, knock-in reporter) PMID:24194600
- Pon2: (TS28, knock-in reporter) PMID:24194600
- Hepacam: (TS22, RNA in situ) PMID:14681479; (TS22, RNA in situ) PMID:17953485
- C9orf72: (TS28, knock-in reporter) PMID:24194600
- Rybp (RING1 and YY1 binding protein): (TS28, northern) PMID:26110923
- Foxa2: (TS19, RNA in situ) PMID:8187630; (TS23, immunohistochemistry) PMID:15567715; 11 more
- Hmga2: (TS20, RNA in situ) PMID:9824208; (TS23, RNA in situ) PMID:21267068; 1 more
- Cox4i1: (TS22, RNA in situ) PMID:14681479
- Ube2k (ubiquitin-conjugating enzyme E2K): (TS22, RNA in situ) PMID:14681479
- Htr2b: (TS28, RT-PCR) PMID:10627607; (TS28, RT-PCR); 1 more
- Polr1b: (TS22, RNA in situ) PMID:14681479
- Sun2: (TS28, knock-in reporter) PMID:24194600
- Fam3b: (TS28, RT-PCR) PMID:12466854
- Oxtr: (TS28, knock-in reporter) PMID:24194600
- Has3: (TS28, knock-in reporter) PMID:24194600
- Sv2b: (TS23, RNA in situ) PMID:21267068; (TS22, RNA in situ) PMID:14681479
- Kif26b: (TS28, knock-in reporter) PMID:24194600
- Tyro3: (TS28, RNase protection) PMID:7857657
- Klf7: (TS28, knock-in reporter) PMID:24194600
- Bcs1l (BCS1 homolog, ubiquinol-cytochrome c reductase complex chaperone): (TS28, knock-in reporter) PMID:24194600
- Dpysl2: (TS22, RNA in situ) PMID:14681479
- Gys1: (TS22, RNA in situ) PMID:14681479
- Bcor: (TS28, RT-PCR) PMID:17344103
- Acaca: (TS22, RNA in situ) PMID:14681479; (TS23, RNA in situ) PMID:21267068
- Aldh4a1: (TS22, RNA in situ) PMID:14681479
- Peli1: (TS28, knock-in reporter) PMID:24194600
- Map7 (microtubule-associated protein 7): (TS28, northern) PMID:9745708; (TS24, RNA in situ) PMID:9745708; 2 more
- Gjb4: (TS28, knock-in reporter) PMID:24194600
- Eif4h: (TS28, knock-in reporter) PMID:24194600
- Arf3: (TS22, RNA in situ) PMID:14681479
- Fat2: (TS23, RNA in situ) PMID:21267068; (TS28, RT-PCR) PMID:16059920
- Rnf112: (TS28, knock-in reporter) PMID:24194600
- Lifr (LIF receptor alpha): (TS28, knock-in reporter) PMID:24194600
- Alpl: (TS22, RNA in situ) PMID:14681479
- Amd2 (S-adenosylmethionine decarboxylase 2): (TS22, RNA in situ) PMID:14681479; (TS23, RNA in situ) PMID:21267068
- Tppp: (TS28, knock-in reporter) PMID:24194600
- Cdh8: (TS22, RNA in situ) PMID:14681479; (TS22, RNA in situ) PMID:17953485
- Gstz1: (TS22, RNA in situ) PMID:14681479
- Kifc1: (TS22, RNA in situ) PMID:14681479
- Ndufb3: (TS22, RNA in situ) PMID:14681479
- Gna14: (TS23, RNA in situ) PMID:21267068
- Spag5: (TS22, RNA in situ) PMID:14681479
- Cpt1a: (TS22, RNA in situ) PMID:14681479
- Mmp17: (TS28, RT-PCR)
- Rbpms: (TS23, RNA in situ) PMID:21267068; (TS28, RT-PCR) PMID:40602408
- Chgb: (TS23, RNA in situ) PMID:21267068
- Fam20c: (TS28, knock-in reporter) PMID:24194600
- Ache: (TS22, RNA in situ) PMID:14681479
- Kcnma1: (TS28, RT-PCR) PMID:16081418
- Ift74: (TS28, knock-in reporter) PMID:24194600
- Mast3: (TS28, knock-in reporter) PMID:24194600
- Enc1: (TS22, RNA in situ) PMID:14681479
- Sox15: (TS18, RT-PCR) PMID:16971476; (TS25, RT-PCR) PMID:16971476; 2 more
- Ccdc186: (TS27, western) PMID:27293546
- Atn1: (TS28, knock-in reporter) PMID:24194600
- Adcy1: (TS28, knock-in reporter) PMID:24194600; (TS22, RNA in situ) PMID:14681479
- Nr2f1: (TS20, RNA in situ) PMID:7708064; (TS20, RT-PCR) PMID:15809042; 1 more
- Chn1: (TS28, knock-in reporter) PMID:24194600
- Arrb1 (arrestin, beta 1): (TS28, knock-in reporter) PMID:24194600
- Ndufs2: (TS22, RNA in situ) PMID:14681479
- Lrp11 (low density lipoprotein receptor-related protein 11): (TS23, RNA in situ) PMID:21267068
- Lgals3: (TS22, RNA in situ) PMID:17203242; (TS28, knock-in reporter) PMID:24194600
- Zfp536: (TS28, knock-in reporter) PMID:24194600; (TS23, RNA in situ) PMID:21267068
- Thrsp: (TS22, RNA in situ) PMID:14681479
- Grm3: (TS22, RNA in situ) PMID:17953485; (TS22, RNA in situ) PMID:14681479
- Tor1a (torsin family 1, member A (torsin A)): (TS27, western) PMID:16364897
- Casc3: (TS28, knock-in reporter) PMID:24194600
- Riok2 (RIO kinase 2): (TS28, knock-in reporter) PMID:24194600
- Mapk13: (TS23, RNA in situ) PMID:21267068
- Prpf40a (pre-mRNA processing factor 40A): (TS22, RNA in situ) PMID:14681479
- Ube2b: (TS28, knock-in reporter) PMID:24194600
- Tenm1: (TS22, RNA in situ) PMID:14681479
- Mmd: (TS23, RNA in situ) PMID:21267068; (TS28, RT-PCR) PMID:28077597
- Srd5a3: (TS28, knock-in reporter) PMID:24194600
- Enpp2: (TS22, RNA in situ) PMID:14681479
- Avp: (TS28, knock-in reporter) PMID:24194600
- Lancl1: (TS22, RNA in situ) PMID:14681479
- Reg1: (TS28, northern) PMID:16909126
- Abhd2: (TS23, RNA in situ) PMID:21267068
- Cftr: (TS28, RT-PCR) PMID:1377165; (TS28, northern) PMID:1377165
- Cnbp: (TS28, knock-in reporter) PMID:24194600
- Tmco6 (transmembrane and coiled-coil domains 6): (TS28, knock-in reporter) PMID:24194600
- Ctnnd1: (TS28, northern) PMID:1334250
- Col2a1: (TS23, RNA in situ) PMID:21267068; (TS27, RT-PCR) PMID:33707608
- Mdh1: (TS22, RNA in situ) PMID:14681479
- Shmt1: (TS28, knock-in reporter) PMID:24194600
- Pcdha9: (TS20, immunohistochemistry) PMID:29477871; (TS19, immunohistochemistry) PMID:29477871; 1 more
- Tmem222: (TS28, knock-in reporter) PMID:24194600
- Cabp5: (TS28, knock-in reporter) PMID:24194600
- S100a16: (TS23, RNA in situ) PMID:21267068
- Ncoa2: (TS28, northern) PMID:19043588
- Mcm10: (TS28, RT-PCR) PMID:21693137
- Slc44a3: (TS23, RNA in situ) PMID:21267068
- Meox2: (TS23, RNA in situ) PMID:21267068; (TS23, immunohistochemistry) PMID:9118475; 2 more
- Usp2: (TS28, knock-in reporter) PMID:24194600
- Pcsk5: (TS28, RT-PCR) PMID:16354705; (TS28, RT-PCR) PMID:18664504; 1 more
- Ang: (TS28, knock-in reporter) PMID:24194600
- Pkhd1 (polycystic kidney and hepatic disease 1): (TS28, northern) PMID:12191969
- Hoxc6: (TS20, RNA in situ) PMID:2458223; (TS20, RNA in situ); 1 more
- Nme1: (TS22, RNA in situ) PMID:14681479
- Rhobtb3: (TS28, northern) PMID:12426103
- B4galnt1: (TS23, RNA in situ) PMID:21267068; (TS22, RNA in situ) PMID:14681479
- Spint2: (TS28, RT-PCR) PMID:20152175; (TS23, RNA in situ) PMID:21267068
- Ywhah: (TS22, RNA in situ) PMID:14681479
- Hrh2: (TS28, RT-PCR) PMID:10821762
- Immt: (TS23, RNA in situ) PMID:21267068
- Dctn2 (dynactin 2): (TS28, knock-in reporter) PMID:24194600
- Lrrfip1: (TS28, knock-in reporter) PMID:24194600
- Cldn13: (TS23, RT-PCR) PMID:22275141
- Ptprm (protein tyrosine phosphatase receptor type M): (TS22, RNA in situ) PMID:14681479
- Acer2: (TS28, RT-PCR) PMID:29401619
- Ch25h: (TS28, knock-in reporter) PMID:24194600
- Adat1 (adenosine deaminase, tRNA-specific 1): (TS22, RNA in situ) PMID:14681479
- Spdef: (TS28, RT-PCR) PMID:16971476; (TS21, RT-PCR) PMID:16971476; 3 more
- Mrps31: (TS23, RNA in situ) PMID:21267068
- Fbln1: (TS23, RNA in situ) PMID:21267068
- Aopep: (TS28, knock-in reporter) PMID:24194600
- Ifnar1 (interferon (alpha and beta) receptor 1): (TS28, northern) PMID:12584606; (TS28, RT-PCR) PMID:12466854
- Abhd17c: (TS23, RNA in situ) PMID:21267068
- Ext1: (TS22, RNA in situ) PMID:14681479; (TS23, RNA in situ) PMID:21267068
- Pola2: (TS22, RNA in situ) PMID:14681479; (TS28, RT-PCR) PMID:28077597; 1 more
- Prom2: (TS23, RNA in situ) PMID:21267068
- Sntg2: (TS23, RNA in situ) PMID:21267068
- Il17rd: (TS20, RNA in situ) PMID:11960706
- Hlcs: (TS28, RT-PCR) PMID:12466854
- Slc35c1: (TS22, RNA in situ) PMID:14681479
- Mapk14: (TS26, western) PMID:12015964
- Oprl1: (TS23, RNA in situ) PMID:21267068
- Mki67: (TS22, immunohistochemistry) PMID:21220053; (TS28, immunohistochemistry) PMID:15514019; 6 more
- Slc25a3: (TS28, knock-in reporter) PMID:24194600; (TS28, RT-PCR) PMID:25313962; 1 more
- Hoxa1 (homeobox A1): (TS23, RT-PCR) PMID:16971476; (TS21, RT-PCR) PMID:16971476; 2 more
- Esrrg: (TS28, RT-PCR)
- Dll1: (TS23, RNA in situ) PMID:21267068; (TS21, knock-in reporter) PMID:10473134; 1 more
- Tfec: (TS21, RT-PCR) PMID:16971476; (TS25, RT-PCR) PMID:16971476; 2 more
- Clip3: (TS26, western) PMID:23482493
- Atp5f1d: (TS22, RNA in situ) PMID:14681479
- Pklr: (TS22, RNA in situ) PMID:17626619; (TS22, RNA in situ) PMID:14681479
- Gstt3: (TS23, RNA in situ) PMID:21267068
- Dpyd: (TS22, RNA in situ) PMID:14681479
- N4bp3 (NEDD4 binding protein 3): (TS28, knock-in reporter) PMID:24194600
- Lpp: (TS28, knock-in reporter) PMID:24194600; (TS28, RT-PCR) PMID:19111675
- Atm: (TS22, RNA in situ) PMID:14681479
- Adh5: (TS28, knock-in reporter) PMID:24194600; (TS22, RNA in situ) PMID:14681479
- Bco1: (TS22, RNA in situ) PMID:14681479; (TS28, northern) PMID:11092891
- Atp7b: (TS22, RNA in situ) PMID:14681479; (TS23, RNA in situ) PMID:21267068
- Dhx9: (TS23, RNA in situ) PMID:21267068
- Kifc3: (TS28, knock-in reporter) PMID:24194600
- Fkbp5: (TS28, knock-in reporter) PMID:24194600
- Gss: (TS22, RNA in situ) PMID:14681479
- Cbx3: (TS28, northern)
- Usp14: (TS28, knock-in reporter) PMID:24194600
- Gja1: (TS27, nuclease S1) PMID:2060697; (TS22, RNA in situ) PMID:14681479; 1 more
- Ghr: (TS28, knock-in reporter) PMID:24194600
- Slc39a3: (TS28, northern) PMID:14525987
- Nras: (TS21, RT-PCR) PMID:28117393; (TS24, RT-PCR) PMID:28117393; 4 more
- Cldn8: (TS23, RT-PCR) PMID:22275141; (TS22, RNA in situ) PMID:14681479
- Adgre4 (adhesion G protein-coupled receptor E4): (TS28, knock-in reporter) PMID:24194600
- Tacr1: (TS22, RNA in situ) PMID:14681479
- Ppp1r3b: (TS28, northern) PMID:16949035; (TS23, RNA in situ) PMID:21267068
- Mafg: (TS22, RNA in situ) PMID:14681479; (TS23, RNA in situ) PMID:21267068
- Pold2: (TS28, knock-in reporter) PMID:24194600
- Crip2 (cysteine rich protein 2): (TS25, RT-PCR) PMID:26057579
- Ramp3: (TS28, northern) PMID:10854696
- Pten (phosphatase and tensin homolog): (TS28, western) PMID:20665729; (TS25, RNA in situ) PMID:10381580
- Mef2c: (TS28, RT-PCR) PMID:28077597; (TS22, RNA in situ) PMID:14681479
- Glis1: (TS28, northern) PMID:12042312
- Tspan4: (TS23, RNA in situ) PMID:21267068
- Cxcl2: (TS21, immunohistochemistry) PMID:11444905
- Ldhc: (TS22, RNA in situ) PMID:14681479
